# RELN

Organism: Homo sapiens
Source: miEAA, NPInter mature

microRNAs (74):
- hsa-miR-646
- hsa-miR-222-3p
- hsa-miR-526b-3p
- hsa-miR-424-3p
- hsa-miR-488-3p
- hsa-miR-6838-5p
- hsa-miR-656-3p
- hsa-miR-4323
- hsa-miR-922
- hsa-miR-331-3p
- hsa-miR-141-3p
- hsa-miR-4275
- hsa-miR-26a-2-3p
- hsa-miR-195-3p
- hsa-miR-548i
- hsa-miR-223-3p
- hsa-miR-520h
- hsa-miR-139-3p
- hsa-miR-1225-3p
- hsa-miR-107
- hsa-miR-520g-3p
- hsa-miR-16-1-3p
- hsa-miR-548w
- hsa-miR-545-3p
- hsa-miR-125b-2-3p
- hsa-miR-548b-3p
- hsa-miR-578
- hsa-miR-548j-5p
- hsa-miR-548c-3p
- hsa-miR-516b-3p
- hsa-miR-214-3p
- hsa-miR-138-2-3p
- hsa-miR-548h-5p
- hsa-miR-643
- hsa-miR-374b-3p
- hsa-miR-15b-3p
- hsa-miR-4291
- hsa-miR-1305
- hsa-miR-3149
- hsa-miR-4328
- hsa-miR-26b-3p
- hsa-miR-466
- hsa-miR-509-3p
- hsa-miR-503-5p
- hsa-miR-129-2-3p
- hsa-miR-298
- hsa-miR-338-3p
- hsa-miR-497-3p
- hsa-miR-4288
- hsa-miR-15a-3p
- hsa-miR-556-3p
- hsa-miR-559
- hsa-miR-1297
- hsa-miR-103a-2-5p
- hsa-miR-1184
- hsa-miR-202-3p
- hsa-miR-3065-3p
- hsa-miR-548d-3p
- hsa-miR-196a-3p
- hsa-miR-544a
- hsa-miR-3120-3p
- hsa-miR-590-3p
- hsa-miR-1248
- hsa-miR-186-3p
- hsa-miR-509-3-5p
- hsa-miR-655-3p
- hsa-miR-1205
- hsa-miR-548a-5p
- hsa-miR-562
- hsa-miR-17-3p
- hsa-miR-144-3p
- hsa-miR-205-3p
- hsa-miR-548p
- hsa-miR-582-3p
